Set: TAF1 (part 4 of 4)
Species: Homo sapiens
Database: Harmonizome dataset ENCODE Transcription Factor Targets
Description: TAF1 RNA polymerase II, TATA box binding protein (TBP)-associated factor, 250kDa. Initiation of transcription by RNA polymerase II requires the activities of more than 70 polypeptides. The protein that coordinates these activities is the basal transcription factor TFIID, which binds to the core promoter to position the polymerase properly, serves as the scaffold for assembly of the remainder of the transcription complex, and acts as a channel for regulatory signals. TFIID is composed of the TATA-binding protein (TBP) and a group of evolutionarily conserved proteins known as TBP-associated factors or TAFs. TAFs may participate in basal transcription, serve as coactivators, function in promoter recognition or modify general transcription factors (GTFs) to facilitate complex assembly and transcription initiation. This gene encodes the largest subunit of TFIID. This subunit binds to core promoter sequences encompassing the transcription start site. It also binds to activators and other transcriptional regulators, and these interactions affect the rate of transcription initiation. This subunit contains two independent protein kinase domains at the N- and C-terminals, but also possesses acetyltransferase activity and can act as a ubiquitin-activating/conjugating enzyme. Mutations in this gene result in Dystonia 3, torsion, X-linked, a dystonia-parkinsonism disorder. Alternative splicing of this gene results in multiple transcript variants. This gene is part of a complex transcription unit (TAF1/DYT3), wherein some transcript variants share exons with TAF1 as well as additional downstream DYT3 exons. [provided by RefSeq, Oct 2013] (NCBI Entrez Gene Database, 6872)
Link: http://www.ncbi.nlm.nih.gov/gene/6872
Set type: transcription factor
Association: target gene-transcription factor associations by binding of transcription factor near transcription start site of gene
Measurement: transcription factor DNA-binding by ChIP-seq

Genes, continued:
HSPA4L, HDDC2, ANGEL1, H2AB1, GPATCH3, MCUR1, H3-5, GTF3C2, PARN, MIR330, DDX11, CLN5, HMOX2, MANBAL, CHGB, PPFIBP1, TWNK, IL11, NOL12, HBP1, RCHY1, GADD45A, ABCD4, EPHX3, MTHFD1L,
C19orf47, CORO2A, LOC100129046, ELL2, PMF1-BGLAP, LOC100131347, E2F7, MROH6, ICAM4, DDX1, FAIM, DUSP4, RFFL, BAG2, MAPKAPK5-AS1, FBXL3, CCDC86, JDP2, NIPA2, ZBED8L, COMMD4, NR5A1, LDHC, ALMS1, LYRM2,
FDXR, H2BC15, CCDC62, KCNH8, NFYB, NCAM2, ADGRB3, ENOSF1, FAH, LMAN1, NR1H2, KDM8, COMT, PRRX1, ALG2, DEUP1, HMCN1, HHAT, REEP2, MRPL35, KDM1B, FAM13C, IGF1, HNF1B, RIPOR2,
BLM, NTHL1, BBX, OAS1, H2BC6, RBFA, ALB, NXF1, FOXRED2, PFN2, MBOAT2, PNRC2, OLFML2A, BBS9, FBXO44, DLX6-AS1, RNF217-AS1, EIF4E1B, APC2, OTUB1, LSM1, PHF19, MIR1204, ATG101, CLUL1,
INCA1, MORF4L2, ABHD18, DKC1, EPDR1, ACVR1C, ERCC6L2-AS1, OPRD1, IFT74, LOC285484, MIMT1, C18orf54, PEMT, RHOT1, PSD4, FEN1, ATP8B1, CIAO3, PDS5B, MARK4, AGL, DDIT3, NCKAP1L, CSKMT, LAMA1,
MARK3, PRKN, PPARGC1A, NRG2, SLC66A1LP, ARHGAP42, NR3C1, NUDT16L2P, DVL1, EID2, FBXO25, MYH9, ATPAF1, RBM6, BMAL1, IVNS1ABP, DCLK1, ICAM5, GMPPB, CGAS, LDHD, C1orf94, LIMK2, MCM7, P2RY8,
CDC73, GDF7, NDUFA7, FBXL2, MRAS, FBXL9P, RASSF2, KBTBD8, FBXO7, NOG, RARA, RBM7, SPEN-AS1, BBLN, LOC100289361, CYP2J2, CD99P1, APOL1, LIPG, RAB7A, PCOTH, GABPB1, CDKL5, NCK2, PPP2R3C,
LOC283683, HOXA13, OSBPL1A, IQCC, HAPLN3, ELOVL1, NALF2, MCEE, KLC3, COG3, GANC, LOC283335, CBR1, PLXNB3, CREBL2, INSIG1, NCBP2, CCDC57, CWC22, AFF1, LRRC10B, DMXL1, RNF151, IKBKB, STN1,
MIR302C, GRB10, CYSTM1, CTSC, FRA10AC1, NASP, DNM1L, PRXL2C, ATG5, PPP1R14C, CHCHD7, DAZAP2, LETM2, NDUFB11, ATP11B, DPH3, LOC100134368, HEPACAM, HLA-L, OLFML3, CHD7, MGAT2, ESAM, KPNA7, FGD6,
RGS6, NFATC3, NOP58, PLEKHO1, BRD10, KLRC2, LRP4, HNRNPC, NFIX, MIR210HG, MIR21, MIR3613, BTC, CSPP1, HOXA6, RNF40, PHYHIPL, CDKN2A-AS1, CETN2, PER2, CLINT1, INSIG2, ACTR2, CCDC85B, LZIC,
LINC00494, RAPGEF1, GID4, MIR2276, ARSA, TENT5B, LINC00520, LSP1, MAST1, NR0B1, COL4A1, DUSP28, MIR4757, PIKFYVE, PLAGL1, DNAJC2, CLEC11A, FERMT3, LOC100132111, C1orf35, B3GNT7, GLS2, COLGALT2, LOC646999, RHNO1,
MGC72080, HOXB8, H3C2, ASXL2, LGALS1, APBB2, MCM5, CENPF, OSGEP, COL6A5, B3GNT2, KLF7, RBM26, PPFIBP2, IRX2, MAP1LC3B, KCNK1, DIRAS2, GABARAPL2, FDX1, PRMT3, PRDX4, GPI, CAMK1D, CCT2,
FCGR2B, DAPK1, ASCC2, LSM14A, PLAU, ACSL3, EHHADH, EGOT, C20orf141, CETN3, MUC1, EIF3CL, ONECUT1, MMP11, ANKK1, SRARP, EHMT1, HCK, LCP1, PPA1, MCM3AP, PCDHA13, LOC283194, C11orf71, GBX2,
PPARGC1B, AVPI1, FAM27C, MBD4, PDZRN3, MIR320E, CHRNA5, MEIS1, DFFB, MAST4, CACFD1, HYKK, CAPN7, GOLGA6L10, PRPF19, NBR2, PDZD11, CAPZA2, MBNL1, MLLT11, DACT1, IDH3A, CD82, ITGB3, FLYWCH2,
PDK4, LIN7B, EZR, CEP72, MAP2K6, DNAH3, HMGXB3, CARHSP1, GPR155, PYY, AKAP6, NEK6, IVD, POLR1D, BOLA2, RNF41, CASP2, DUS3L, NIT2, MCF2L-AS1, IMMT, CYS1, MET, MIR2277, LMAN2L,
GRWD1, MIR3936HG, CA5B, MOB4, HSDL1, NAPRT, DYNC2H1, BRME1, DSCR4, PMEPA1, AGAP2, RAB39A, NOD1, MIR4469, GALT, MRPL37, PCID2, ME3, PCBP2, PLOD3, EXOSC3, ICAM2, POLR1A, CUL3, HELQ,
ANAPC5, SLIRP-OT1, FAM43B, GON4L, MXI1, PTBP2, PLA2G7, RNF185, CLPP, MIR4485, RALYL, ATIC, MTPN, PDCL3, GRK5, AHNAK, ATP8B3, NUBPL, LOC100507346, COX19, MS4A13, LOC339529, MIR3960, MTRF1, F2RL3,
MDM2, GABRA1, LINC00189, FAM76B, MIR375, APPL2, NVL, HSPE1, MIR378D2, MTHFD1, FAM32A, COQ6, GDI2, PSMC3IP, CCT4, L1TD1, CPOX, IGF2R, C15orf40, PGM3, CNOT2, HBA2, ARHGEF19, PI4KAP2, LYPD3,
GCNT3, INTS5, CEP15, GOLGA7, PEX11G, CCDC28A, MIR4651, MEF2D, HARBI1, MIR3913-2, ACTL6B, PMP22, RASGRP2, DCAF11, APOOL, PMPCB, CCDC171, DNAAF1, CLOCK, MMUT, CYB5R5, C8orf44-SGK3, LAMA5, ORM1, CASC2,
ANKAR, FGF20, ACP6, BIRC2, MTR, RDH5, CALCOCO1, ATP2C1, NMRK1, GSTK1, C5orf34, PSMB1, KDM5A, PYGB, DNAL4, HSPD1, RFTN1, CCDC92, MIPOL1, TEDC2, CPPED1, RHBDD3, MYO9A, OTULINL, ACOT9,
RNASET2, HPCA, LOC150776, ODC1, FGGY, EXOSC8, RASGRF2, FABP1, DYNC1LI1, TMEM267, EEFSEC, FLJ13224, CBX7, DGKD, FAM168B, ATP5MG, CMSS1, PDCD6, GABPB2, NAA80, C17orf75, ROR1, WASHC3, KCTD16, LOC344967,
HTR2C, LAMB2, ARHGAP5-AS1, CCDC3, PMS2P4, DUSP14, SPRING1, OLIG2, ATG3, HPR, MAN1A1, IBTK, ARSI, RNF130, CDKN1C, ATP6V1D, HPS4, CAMSAP1, CSAD, DENND3, NKAIN3, CREB3L1, MAGED4, CELF4, PIK3AP1,
CHL1, CDC7, POLR1B, CACNA2D2, RGL3, ETV7, NXPE3, CEACAM1, GDAP1L1, PIM3, POGK, NQO2, BCKDK, PML, PRR20D, EHBP1, DHX9, ATP6V1F, LSM7, CLU, ITPK1, CNN3, KDM5D, BMPR2, PLD2,
MIR548AD, MIR1914, CFAP53, FOXO3, FAM138B, CDK2AP2, PLTP, NMD3, RAB19, NAT16, BCL2L14, RELB, EPM2A, CALM2, CDKL1, CAPS2, GLI1, ACTR6, DEK, REV3L, CDPF1, CCR7, RAB11A, ABCC4, MIR4690,
PDZD8, ITPRIPL2, PEX13, WDCP, MGARP, ATP6V1H, ASAP3, CT83, ACSS1, CMTM7, H4C9, MEFV, GLUL, CLCN6, NCEH1, MAFF, ROMO1, ASPRV1, OSR2, FLJ21408, ASPM, DNAI1, CERK, TAFA2, DEPDC5,
NAIF1, CST3, KCNK6, LOC100506804, IDH2, RALGAPA2, IFFO1, ACBD6, ACTR10, BICDL3P, BTG1, CEP131, FBH1, CORO7, PCDHB16, FOSL2, DPPA2, PRKY, MBLAC2, MTG2, RINL, CACYBP, LOC441666, ALDH3A2, PDE3B,
MIR4795, AUTS2, KCNH1, MIR302B, LMNTD1, MGAT1, DDX41, COA3, KCNJ4, APCDD1, ORMDL2, ALAD, RAB11FIP3, AGT, MED7, MIR4520-2, RAB3B, C3orf52, NAA15, MIR22HG, BRCC3, GAD2, LOC100507501, NPDC1, INPP5J,
DGKI, PASD1, BDNF-AS, PIGW, DCX, AAR2, CNBP, FEZ2, PPP2R5D, C11orf21, HAUS3, RHOH, EIF4EBP1, MIR4258, LLGL1, OTUD5, MRPS21, NEK3, CREB3L2, PNPLA5, ATRNL1, MEAF6, MANEA, KRT80, PEBP1,
IFT81, AARSD1, KCNE5, COA8, LOC407835, PCK2, QKI, HDHD3, LYPLA1, FTX, COX7A2L, CLN3, PIK3C3, LGALS17A, CFL1, BUB1, PPP1R15B, C3, N4BP2L1, NXN, NDC80, MRPS11, MIR4322, OCSTAMP, MIR548Z,
IFRD1, PIANP, PCGF1, HEATR3, GNMT, CHCHD1, PKD2L2, PHF14, C15orf61, PROC, DNM1P41, LRRC32, MRPS35, IGSF8, BABAM2, NHSL3, MLYCD, ALOXE3, NPHS1, NUDT13, LPAR5, AHCTF1, MIR3179-2, FN3KRP, NES,
MECOM, MIR1915HG, HMGB2, MSTO1, LRRC37A3, CHGA, POLR3C, NSMCE1, DYDC2, AGK, MRPS26, HADH, DHX38, AP4S1, RBM20, PSTPIP2, DDB1, C5orf22, PCDHGB6, MRPL2, MTMR6, LINC00111, DEPDC1B, PPP1R15A, MPHOSPH8,
C11orf87, ALKBH8, RPAP3, HS3ST4, L3HYPDH, BMP8A, GLTPD2, MIR3610, PSIP1, FOXA3, IWS1, CCDC12, MIR1253, ANAPC13, CDH11, GOLT1A, PNISR, HS6ST1, LEMD3, PRDM1, KIF16B, AKTIP, LOC100286922, BET1L, PARP15,
PLK1, GINM1, C1orf122, ACYP1, CYTIP, MYC, LINC01547, LINC00273, DKK1, MED27, P2RX4, RBM34, OIP5, GABARAP, MXD4, DLX2, CMAS, EPHA7, C1QTNF1, PRKRIP1, NPY1R, MDC1, ARF3, FAM180B, SPACDR,
PLPP1, PHYH, PDPR, PPME1, NFU1, PRR20B, GPR176, DSCR8, FBLIM1, MYO5A, FIG4, FOXK2, LSM3, GEMIN5, CFAP57, KDELR2, GBGT1, HSP90B1, IFNGR2, AHSA2P, CLSPN, MBNL2, MIR3678, MIR3650, BOP1,
MRPS12, DOK1, CD200, PIK3R2, F10, BTBD17, AGAP1, NDUFA9, RP9P, MST1L, MAPK9, NUSAP1, CBX8, ARAP3, PEX19, PMM2, MIR647, FLRT3, NDUFA10, CCDC68, NAA50, DPM2, FBXO11, NCS1, CENPVL1,
CHRNA7, APOA2, NEURL4, MX1, C2orf76, PPIE, MIR760, ESRG, BCKDHB, ESRP2, ANKRD34A, MYO1C, LOC100505795, NDUFA11, INPP1, LCK, ADAM8, CMC4, MATCAP1, ARMC1, MSX2, FGF7P3, DCLRE1C, MRPS28, LAMTOR1,
MGST1, PKD2, HAND2, CLCN7, GRIN2B, COQ5, DLD, BOLA3-DT, ABCD1, NPC1L1, GFOD2, OGG1, ALAS1, LEF1, NBPF1, LOC388242, ANP32E, HAVCR1, LCTL, DUSP10, CDCA2, LRRC28, MAGI2, DHDH, NECAP1,
POU5F1P4, DDX55, REEP6, AFAP1L1, CYTH1, DNM2, B4GALT2, DNAJC19, GAD1, REEP1, CAPZB, MRPL39, MFNG, CIAO2A, DERL1, PSMA8, PDIK1L, BTBD1, FBXO2, PCBP4, RPP38-DT, ARPC1A, FBXL18, ASPSCR1, KCTD7,
LOC375196, RCOR3, PTDSS1, CFAP119, CLSTN2, RAD21L1, RBP4, IL17RC, NEK9, KDM4B, OGFOD3, PCDHB15, NR1H3, DENND10, ABHD14A, KIAA0930, PELI3, HNRNPU, LRRC46, H2BP1, CACNG8, DAGLA, MIR3655, MYCT1, EHD2,
PGAM5, CFAP276, NFKBIL1, CXXC1, PAK1IP1, CCDC112, NID2, MKLN1, AP3B1, NDUFA6, CEP63, PGP, DHX40, MTTP, AKAP11, NRIP1, MARCKSL1, MSANTD4, FGFR3, EEA1, DLEU1, RNF216P1, MSC, LINC00028, CDC42SE1,
FCMR, NFKB1, CH25H, EP400, LOC728730, CREG2, PRDM10-DT, CYB5R3, MRPL50, BEND3, KIF2A, NUDT12, RIBC1, ECSIT, EIF4E2, HOXB4, LOC374443, RNF215, MEIS3, ADRA1A, REST, GAL3ST4, HOXC13, OCRL, PSRC1,
LOC400927, FXYD7, MFAP3L, LOC645513, MIR3665, CD68, EIF4G3, IGBP1, POC1A, EME2, DSCR9, MYOCD, DAW1, FGR, FKBP11, MOB3B, ACSL4, JAM2, PIK3R1, FAM86B2, KLHL29, COX6A1, METTL17, GBA1, SLC66A3,
MYO5B, RNPC3, NCOA2, PTPRG, JPT1, PNMA2, MMP17, AARS2, FAM110C, SNHG28, FRMD3, NOPCHAP1, MIDN, NOTCH2NLA, EPB41L4B, GPC2, ROPN1L, RIOK2, PSCA, KIF14, RGS7, MIR194-2, FBXO41, POLB, LYNX1,
NEK8, COQ10B, EPHA6, CDC123, NPRL2, LSM6, LOC339166, NIPA1, RNMT, FOXD2, LRRC23, PHF11, MIR17HG, NINJ1, PIBF1, COQ7, CCDC167, H1-10, EXTL3, FUOM, NFATC1, CEP76, ATG4A, NPHP3-ACAD11, MPDU1,
ADAT1, FAM47E-STBD1, COA4, NUAK1, LOC284080, MOGS, NFIA, KCTD15, GMFG, IRAK2, COPG1, LTN1, HSPBP1, NOP56, MAT2B, MIR1244-2, C19orf25, HTR7P1, LRBA, CKLF, PALMD, PTAR1, DNM1P46, KCNMA1, CAND1,
PLEK, MON2, KDM3A, DHTKD1, MIR100HG, RTL8B, ERO1A, LRRC75B, HES2, MIR132, CDHR2, LOC100130691, FNDC4, PPM1N, ABR, FAM193B, LNX2, BYSL, GUSBP4, DUX4L8, RARS1, SNHG32, DENND6B, HPF1, MAFG-AS1,
PDPN, IGFBP2, PYDC1, IFIT1, HACD3, NAALAD2, MED22, PDCD5, INPP5F, CKAP2, CHERP, LOC283856, ACSF2, PSMA2, RAB22A, RBBP4, IRF5, FAM167B, KLF15, USF3, DISP3, KDM4A, MIR4734, PEX12, RAD50,
CBLL1, ESYT3, PPM1E, MIR3202-2, DYNLRB2, IPO13, MRPL24, HAUS7, PLS3, NT5E, CDCA7L, LIN28B, PEX3, ALDH1L2, ALOX12, GRID2, NUDT11, ACOXL, ENTPD5, PCYOX1L, ACTN4, PKNOX2, ERAL1, AP2B1, LONP2,
CRYBG1, CCDC97, ITGB3BP, GLE1, ANKRD45, GLCCI1, OR4F3, RALB, ELOVL4, TSLIG2, NME1, LOC100507250, CNOT3, PREP, CASP9, DND1, CAMKV, ASTN2, GRK2, CDK11A, ACOX2, GSTT2, ACTR3, MYBPC2, NRP1,
ERAP2, RTL8C, BCHE, MANBA, OGA, MEX3A, CCDC63, MPG, LIN52, ARMCX5-GPRASP2, CBLC, KLF13, PEX6, OXR1, DENND2D, AP4M1, PPP1R13B, DLAT, PRSS27, DBT, ATOSA, CD151, HOMER3, MAML3, FBXO21,
IRS1, MBD5, RCAN3AS, MTMR12, ISY1-RAB43, PCBP1-AS1, RORA, PLEKHM1P1, NACA, CD38, FAM227B, IGSF9B, HDAC7, RABGAP1, DCTPP1, DUSP8, POF1B, CCDC88C, GMPPA, DDR2, GTF2E2, HLCS, GATAD2B, GNL2, NYNRIN,
CYSRT1, PA2G4P4, CEP78, MIR1184-3, EVPLL, KANK4, COX4I1, COX6B2, DSTN, LOC728024, ILKAP, FBXL21P, RORB, MAGEH1, CEP44, KAT6A, ATF6, C22orf46P, CRTAC1, KIRREL3-AS3, PLCL1, DGKQ, HEATR5A, ZNF22-AS1, AHCYL1,
MIR492, RMST, NLGN4Y, ANKRD13D, MTX3, GIMAP2, ACOX1, HOXA4, DMWD, EIF3G, NNMT, RBBP8, FSIP2, CCDC38, DOCK9, COL4A4, EPS8, MRPL28, BCAP31, KIF5C, CBX6, PCDH8, ALG10, NAA11, BET1,
CENATAC, DICER1-AS1, CX3CL1, ABCC2, ARHGEF1, AP3B2, MIR4497, FAM218A, MORN5, ODAD1, BMP8B, ANKRD20A5P, CNIH2, PEPD, ELMOD3, DNAJB2, MIR130B, POLG2, SPACA9, RHOT2, IFT43, CORO2B, PTGDS, IL17RB, GPC6,
MIR564, FANCC, CEP350, DPYSL5, PAPSS2, DUSP12, FSCN1, PHF21B, MRPS5, RICTOR, PUS1, MIR125B2, HS3ST1, DEPTOR, MIR19A, FAM86FP, CPE, ARL4D, DPY19L4, CDRT15L2, MRPS7, GATA4, LOC654342, CCDC136, ABCF3,
CARD16, PRR34, DOCK5, PIK3CA, PLPPR1, DDX17, FKBP7, CEP89, EIF2S1, LOC613038, CELSR3, FAM138C, NIPSNAP2, LOC730102, MIIP, RAB29, IDH3G, AURKA, PLXNB2, PNO1, MIR3944, CKS2, CCL15, HP1BP3, GCDH,
MIR451A, CHCHD5, ASH1L, ITPKB, H4C11, RAC1, LONP1, DDX24, QTGAL, PRMT7, PDE4A, MRPL55, MPC1, MYO15B, PELP1, IGF2BP2, NBEAP1, EDF1, KLHDC4, NKIRAS2, DAD1, FAM120AOS, B4GALNT4, EIF4E, APEH,
MMP16, PLCB1, PRKX, CLVS1, C1orf216, INTS13, H2AZ2, CALR3, OMA1, GPR148, IL17RE, ARSB, ITM2B, PLEKHA6, SPMIP5, MSTO2P, GINS3, ATL3, DLX3, GABRA3, APOL4, PRPF40B, OXNAD1, IFT27, IRF2BP2,
ESYT1, H3C10, ARSK, CAMK4, KIF20A, CACNA1C, RDH11, IK, JAK3, PPAN, ARPC3, PTPN9, KRAS, POU2AF1, LANCL2, GCN1, CCNJL, NAPB, PRAME, RABEP2, PIERCE1, KDM3B, IFIT5, RAD21, C2CD2,
ORM2, NCAPH, CTR9, PPP1R14B, MAP3K21, PAFAH1B3, ACYP2, CES2, MSMO1, ESPN, CSNK1A1, ICA1, FEM1A, PKP2, GPR3, CAPN15, QSOX2, SLC60A2, ARHGEF28, GPR143, CCDC7, NR2F1, PSMC1, EDIL3, LY6E,
DIS3, CROT, KNSTRN, BMPR1A, PSME4, EMC3, CALN1, GGCX, CSNK1A1P1, LCMT1, ADRB2, LARGE2, FYN, FBXL19, CFAP92, EXD3, PTCH2, RARB, CPVL, AGR2, RASEF, AIG1, B4GALNT3, CTBP1-DT, MMP15,
RAP1GDS1, PNPLA4, LIN7A, IFNAR1, DNMT3A, MIR935, AP2S1, NRIP3, CFAP299, MIR3150B, DUX4L7, RAB11B, NUTF2, MSRB3, NACC2, MME, DPYD, CCDC163, PRKACA, RET, BFSP1, NDUFAF3, CYB5D2, NUDT15, NRGN,
NSUN5P1, NDOR1, CCS, LTBP3, H3C7, BRF2, FGF23, GUCY1A2, DCAF15, CHST11, NSG1, H2AC21, ANO2, B3GNT5, PORCN, RAPGEF3, EMILIN1, DIS3L, KATNAL1, LRRC4C, GANAB, AFAP1, ECE1, RAB11FIP1, MAPK13,
AADAT, OGFR, AOX1, IDH3B, CRYL1, METTL4, MIR3656, GINS1, RBM10, ALDH6A1, DYNC1H1, MOAP1, CPNE8, PCDHGB7, DNAJC24, LGALS9C, NME4, PPP2R5A, NDUFAF2, RNF217, CACNA1D, RAP2A, GNA12, HAMP, MCL1,
GP6, FITM2, HLA-H, OR7E5P, KLHDC9, PICALM, RP1L1, RNF114, ERCC4, HAS2-AS1, POLR2H, MGA, CORO1A, PLPP2, CA8, DKK3, LOC728175, NOTCH1, EPB41L4A-AS1, CYP27A1, REEP3, REV1, PLRG1, KDM1A, DNAJC27-AS1,
IPO11, GLI3, GNB1, CPQ, LMCD1, EFNA4, ABHD3, CXXC5, CREB3L4, MIR199B, ANKRD36, MIR4505, CAMSAP2, ATOH7, SLC71A3P, CKMT1B, LAX1, ARF5, COL15A1, GPM6A, MAGOHB, GIMAP7, LARS2, PSG4, CAND2,
LPL, PANK4, IFIH1, IBA57, IL23R, RAB6A, PARP2, OSTF1, POFUT2, EFNA5, PER1, IRF2BPL, KRCC1, IMPA1, FPGT, PSMA1, IARS1, COL5A1, NR2F6, FBXL8, CALM1, DRC2, C12orf75, MTMR9, CHEK1,
DPF1, PDE7B, COQ8A, ANKRD50, BNC2, PLP2, E2F1, FERRY3, BCKDHA, ARL6, MMP24, CDK10, KCTD5, PHETA1, PTPRF, BATF, MLF1, ROM1, LOC400958, NDUFA8, HYMAI, MID1, HHEX, C1orf198, MIR3191,
PLEKHG2, FAM111B, CACNA2D1, LRRC40, MCOLN3, NMNAT1, CSRNP1, GSDMD, CXCL8, CCDC51, FURIN, EWSR1, PLEKHD1, ACE, ROGDI, AQP10, COX15, ETS2, ENDOV, MYCBPAP, IL13RA1, POLR3GL, POSTN, RAET1K, RIDA,
CLPTM1L, KCTD13, MLH3, RGPD2, MAP3K6, FGF13, EFCAB11, APLF, OBSL1, RBPMS, PHF5A, DNTTIP1, MCIDAS, CDIN1, RGL1, LOC100129361, OSBPL8, PON3, AASS, PSMA5, NFKB2, RIOK3, NRARP, MSH6, FAM156A,
BCCIP, PSAT1, KCNG3, DOK4, ACSL5, POMGNT2, PRRT4, RBM27, EMSY, KIF26A, PRKCSH, DAAM1, MIR130A, MKKS, HRCT1, PDCD10, NADK2, NAPEPLD, LTBP1, LTC4S, PTP4A1, ARMCX5, MIR4781, GINS2, LINC00313,
HEG1, CCNB1IP1, H3C6, MTCP1, COX5B, LIN54, MAP3K8, RASL11A, GAS6, NUS1, BIN3, MED9, ISYNA1, MNDA, PANX2, DYNC1I2, PGGT1B, CDH10, BCOR, NEXMIF, RGS9, CYP39A1, ARL8A, IL10, ABCB9,
HSPB6, NTAN1, DPPA4, PPIAL4A, PLPP3, IER3, MISO1, ASB2, CCN1, GUSBP9, PKNOX1, GCOM1, COPS3, ARRDC1-AS1, RAB3C, ARMH4, DLL3, DDOST, BRCA2, LAMP3, FOXG1, BAG1, ARHGAP10, GCFC2, MIR4462,
MTA2, MIR124-1, POLR2D, ARFIP2, PHTF2, AACS, RNF24, KIF18A, C16orf86, LATS2, NCF4, CLCN5, MAP1LC3B2, EOMES, FRYL, CDK5, GRN, FKBP4, NOVA2, DSE, CFAP43, DPY19L2P3, FARSB, RGPD4, PSMB10,
EPGN, LLGL2, HOOK3, C17orf107, CBX4, CCDC116, MARCHF5, EIF4B, GLRX3, PFDN4, AFF3, MIR142, MSL1, CCDC80, DNAH14, NBEAL2, RNASEK-C17orf49, PDXK, LOC100506368, L3MBTL1, CD2AP, RBM12, NRP2, C12orf56, CPXM1,
MIR7-3, IRX3, PPP1R12A, FZD3, DENND4A, PELI2, PHPT1, POPDC2, GTF2I, RBMX2, AS3MT, PPT1, CD164, HJURP, IST1, ITGA4, CD46, DLX4, LCOR, EMC8, PRKAG1, EIF3E, PIP5K1A, GRIP1, LEKR1,
RANBP6, LAMP2, PCSK1, AFF4, TMEM266, CCDC107, PJA1, HS3ST3A1, IFT172, AHSG, CAPRIN2, NCAM1, BORCS8, MAPK14, MRPL40, PFKFB3, COBLL1, NOP53, RHBDD1, RGPD5, ARFGAP3, RABL2A, ENG, CDK7, LINC01011,
MICALL2, KLF2, FKBP2, CA13, H2AC6, EXOC4, RAD51C, OR4D1, CNKSR3, ENTPD3, KSR2, DOK5, PLPP5, CITED4, LIMD2, LRRC34, ALDH1B1, LGR4, JMJD7, NFS1, EIF4A1, IGDCC4, CNN1, NCSTN, BCL2L2-PABPN1,
FAM124B, ALKBH3, G3BP2, RHBDF2, CCT3, DNAJB4, NAA10, MAD1L1, NBPF3, FXYD5, ADCK1, MAP2K3, RBBP6, FOXA2, CDADC1, DHFR, C11orf91, ACVR1B, CCNA2, NUDT8, MAP2, PIGM, RBAK, EEIG2, EVC2,
DENND10P1, KLHL25, IRAK4, MORN1, RHOV, ASF1B, HADHB, C2CD5, CEP97, CCDC71, PPIAL4C, FPGS, POLDIP3, PLAAT5, IQSEC1, MAP6D1, PI4KB, C6orf141, CHST7, PAAF1, CTNNAL1, FNDC3A, GPR137, HROB, HOXA1,
CEP43, M6PR, FOS, PTPRJ, MIR4646, ABCC6P1, F8A3, MIS18BP1, COMMD9, MCCC2, NPEPPS, CENPU, PTPA, PDE7A, FBXL19-AS1, ITFG2, PSMA3-AS1, BCAS4, CLASRP, FAM221A, FAS, GPS2, LPCAT2, BCL2L12, KIF5A,
PSMD8, CHTOP, MIR3124, CCNT2, AKAP1, IMMP1L, LOC399815, MIR196A1, PBX4, CSRP1, PI4K2A, PABIR1, IRF7, MERTK, FLT3, NFKBIZ, GOLGA6L5P, GSTA4, EIF3K, PAEP, ALCAM, CDC6, CENPV, IL4, MMADHC,
RMDN3, CFAP46, OSBP2, B3GALT5-AS1, GNE, GRINA, IFIT2, FBXL12, RHPN1, MIR632, MIR3661, ASGR1, ABHD12, EGFEM1P, GABRB3, COPB1, BPNT2, PIEZO2, LINC01465, GLMP, GRK6, HSCB, DCPH1, ICE1, ISOC1,
PPIEL, NUF2, ATP6V0A2, DNAH6, PHETA2, CENPBD1P, CABLES2, FBXO32, JAG2, HK2, C9orf85, GIMAP8, GTF2H3, MIR4692, DPM3, DDA1, PCBD2, ELK4, ERBB4, H2AC17, OSBP, LNPEP, PARPBP, ANKRD46, CLSTN1,
NOVA1, NUP62, MIR3609, B4GALNT1, CCDC102B, P2RX5-TAX1BP3, LOC100131564, ADAMTS14, ASXL1, HSD17B7P2, HDAC5, CAD, DNM3OS, CSRNP3, LEMD2, NME5, CFAP45, LINC00029, CDC42EP4, GLA, RETREG2, FSIP1, STEEP1, PAWR, B3GALNT2,
HRK, ROBO1, FEM1C, INO80D, PYGO2, NAA40, PGF, HSD17B4, CYP26A1, ANKRD10, NFRKB, ELMOD2, BTBD6, CAMKK2, ADAMTS20, ATG14, PLAC9, CRCP, RAB3GAP1, MLNR, AHCY, MORC4, GATD1, CDR2L, DDTL,
RNF125, ABAT, CERS6, KIF2C, C1D, CCZ1, RCOR1, NPRL3, H1-5, RBM12B-AS1, CALCR, PPARA, PPM1K, FAM53C, GRTP1, PDCD1, NDUFB9, ARHGEF2, KCNF1, BTN3A1, PPP1R42, CHRNA4, KMT2A, ESYT2, DDHD1,
MIR3615, POGLUT2, PHC3, GNB1L, RBP1, MTFR2, RND3, AKIRIN1, ETV2, BBS10, ARHGAP19, GNG11, MYL6B, KLRG2, LOC100507600, HMX2, CDC42EP1, CDK19, ANKRA2, RCBTB2, MEIG1, RINT1, MIR618, AGPAT5, MX2,
ACD, CACTIN, FOXK1, HCST, LAPTM4A, GPRIN2, DNAJC12, INTS1, KBTBD2, RCAN3, EXOC5, ANKRD12, ROCK2, MAP2K4, PTCD1, PIGG, EFR3A, NOTO, ARHGAP33, NUP133, MANEAL, NEDD4, MAPK4, SHLD1, METAP2,
LDOC1, ACAD9, CEP85, FSTL5, ATG4C, NRBF2, SPINDOC, MIDEAS, MIR3684, PAMR1, PKHD1L1, CUL9, POLR3F, BLK, NADSYN1, INTS15, ARHGAP5, EFNA2, BBS4, CEP104, HOXD8, DENND11, QARS, LOC401463, C1orf220,
PRKACB, PCMTD2, ABI3, ATAD2B, DNALI1, GBF1, E4F1, EIF3L, AGO1, MEST, CCL2, PON2, EML6, CRTC3, MIR4714, MAPKBP1, MEN1, ANAPC11, PPP1R36, CD274, MAP7, ADAMTSL4, PIGX, DENND4B, RAB15,
DSCAM, FAM185A, DCAF10, RPA1, ADIPOR2, H3-3B, EXTL2, RAB28, LINC02915, FOSB, PXMP2, PDGFRB, MIR9-3, RAB23, LSM12, CD72, MIR4472-2, ARL2BP, LOC389765, KIF20B, DKFZP434A062, BLOC1S6, RNASEH1, NTRK3, GCA,
IQCB1, ATP1B3, PPP1R27, DNA2, CFAP61, CIAO1, PRKAA1, MIR4683, PYGM, CAP2, WHRN, ABCG5, GFOD1, CAMLG, ADGRE5, NAAA, ARID5B, SANBR, COQ2, ATOH1, LOC400548, NPTN, MGST2, HMG20A, PPA2,
MIR4733, ANAPC1, RNF207, CTSO, C4orf36, NSUN2, DCUN1D1, GATA3, ENOX2, PIGQ, ATOX1, DEF8, SIRAL1, BMP7, KLHL7, CTBP1, MFSD2B, KIT, CLPSL2, FHOD1, PDXDC1, PYROXD1, DTX2, LOC100506746, ARL9,
COQ3, ACOT11, PWP1, PITRM1, DAB2IP, RGPD8, ARL2-SNX15, MIR3180-3, PCYT2, ATG12, ALG8, MRPL45P2, ARFIP1, LOC100130700, CUEDC2, DIPK1A, MAP3K5, CSNK1G2, MIR4470, GRAMD1C, NOP14-AS1, DMAC2L, RFX8, NEU1, MIR4732,
FAM171B, GNAO1, FTCD, GDPD5, DUSP1, G6PD, LTBP2, CTNNA1, GSPT1, IL22RA1, FUNDC1, NDUFAF4, HBBP1, PROSER3, LARP1, EDRF1, MAPKAP1, GTF2IRD1, CIPC, PKP4, AARS1, PEX11B, BICDL2, PASK, CCDC50,
ACO1, GNPTAB, AMPH, PARP6, FABP6, BEND5, ODAD2, POLQ, ACADL, FNDC8, BTBD9, PPIH, RCAN2, NBR1, PPP1R2, CDH6, MTOR, RGS4, EFHD2, MIR124-2, PAF1, CDK17, PNMA8B, DST, GPR63,
NDUFAF5, CEP20, HMBOX1, ALG1, CYP4X1, RFXAP, SLC66A2, PPAN-P2RY11, DCP1A, HYCC2, RASA3, PTBP1, NPNT, AIFM2, COX7C, HERC2P2, FOXO4, NNAT, ABCC1, HNRNPA1L2, PAM16, HOTAIRM1, HGD, CFTR, DEGS1,
ASGR2, LOC257396, AMFR, PRKAB2, MYO1E, DDX12P, C22orf39, TMT1A, CCZ1B, DDIAS, PYCR2, ENO3, PARG, FGF21, MRPL32, CDAN1, IRF3, FHIT, DYNLL2, MNS1, EPCIP-AS1, MIR3913-1, ANXA6, MIR4634, NCR2,
MIR641, NTNG1, SMIM29, ARFGEF2, KIAA0232, DNAJA2, GDF1, KLHL27, LDB1, ISL2, FOXI3, KMO, ALG6, GRIA4, RAB17, EDA2R, GNG7, CACNA1G, MBD1, CCDC117, NUP205, CIART, LINC00471, EMD, ERC2,
ATP8B2, EIF1AY, AK4, BTG2, H2AJ, LAMC1, NYAP1, CAMK2N2, PPP2R2A, MIMS1, NDUFC2-KCTD14, CLMB, PSMG4, BAGE2, FANCE, ECI2, FBXO45, PFN4, PARD3B, LYSMD3, LOC100128076, RANBP10, PTPN22, CFD, PLEKHG3,
CLIC6, GALE, COPA, PRRT3, JAML, PDHB, IGF1R, EIF4A3, MED4, IRF4, HDAC2, CCDC134, C2CD3, PTGES, H3C3, BBS5, PCDHB2, DLX5, GPR157, PPP1R3F, ANGPTL8, LGALS9, FYCO1, PCP4L1, BTN2A3P,
ALKBH2, PEX39, LOC100130093, ATF7IP2, MEX3D, RDX, PXYLP1, ANTXR2, GUSBP5, LOC100130298, CEP170B, PHF13, CMYA5, ETFDH, PYY2, PCTP, MIR1205, AMZ2, CFAP68, DDIT4, PABIR3, H2AC20, MAP4K2, CEP112, PDXP,
BRMS1L, RASSF3, GOLM1, EIF1, PRIM2, INHA, RHEBL1, PKN3, MAPT, ROPN1, LRCH1, POLR2E, BTN2A1, MIR3198-2, ATXN7L3B, RIN1, LOC220729, MYNN, EIF3A, ID1, FOXP4, KLHL1, FAM24A, BSN, MYBL2,
OGDHL, PTPN7, DYNLRB1, FADS2, DNMT1, DNAH10, FAM86HP, RGS17, ITPA, H1-3, AKR1A1, SACK1D, FBN3, FOXJ2, MIR4434, OR4F21, IGDCC3, DENND1A, NDUFB3, LAMTOR3, HMG20B, LAPTM5, MIR4706, RCN3, NT5M,
PSMC2, CBFA2T3, MIR203B, DDX39A, SACK1E, DNAJC25-GNG10, CRISPLD1, MFSD6L, MMAA, INHBA, C1RL, DOCK2, KATNA1, PLBD1, CPNE2, MSANTD2, GRHL2, HECA, REM2, DLK2, NAA30, MBD3, PHF1, ABCD2, ING1,
LOC283710, MIR936, RADX, MCM10, INTS2, PNRC1, KAT7, PACSIN2, PPP1R3D, CPEB4, LY75-CD302, ASTN1, NCAN, PGRMC1, RBM45, NDNF, GRIPAP1, INPP5A, PTPN21, ATG2A, PLEKHH3, ACOT7, ITGAL, FAM3A, ING3,
FBXO31, BICDL1, AFDN, C2CD4A, RANBP3, MIR1245A, CEND1, PTGFR, ENPP5, NT5C3B, CYP2S1, LOC644554, RTRAF, AP1G1, NR2C2, MED14, NKG7, LRP10, ARPC4, FBXO6, MAP3K10, CDKN2B, FAM24B, CAMK2D, ENO1,
ITCH, DZIP1, IGFLR1, RCN2, NDUFS7
